# positive regulation of filamentous growth of a population of unicellular organisms in response to starvation

Organism: Saccharomyces cerevisiae S288C
Source: Gene Ontology annotations
Aspect: biological process
Evidence codes: IEA electronic annotation; IGI genetic interaction; IMP mutant phenotype

Any process that activates or increases the frequency, rate or extent of filamentous growth of a population of unicellular organisms in response to starvation.

Genes annotated directly (6):
- ECM22 (Ecm22p): involved in, IGI with UPC2 PMID:26448198; IMP PMID:26448198; IEA
- MIG1 (transcription factor MIG1): involved in, IGI with MIG2 PMID:22904036
- MIG2 (Mig2p): involved in, IGI with MIG1 PMID:22904036
- OPY2 (Opy2p): involved in, IMP PMID:22904036
- SNF1 (AMP-activated serine/threonine-protein kinase catalytic subunit SNF1): involved in, IMP PMID:22904036
- UPC2 (Upc2p): involved in, IGI with UPC2 PMID:26448198; IMP PMID:26448198; IEA

Identifier: GO:1900436
Synonyms: up regulation of filamentous growth of a population of unicellular organisms in response to starvation; up-regulation of filamentous growth of a population of unicellular organisms in response to starvation; upregulation of filamentous growth of a population of unicellular organisms in response to starvation
Parent terms: is a positive regulation of response to nutrient levels; is a positive regulation of filamentous growth of a population of unicellular organisms; is a regulation of filamentous growth of a population of unicellular organisms in response to starvation
Regulates: positively regulates filamentous growth of a population of unicellular organisms in response to starvation
